# PMC4149353-pone.0102909.s008.xlsx-Cortex PD UP sig-Name

Organism: Homo sapiens
Source: Enrichr library Rummagene signatures
Set type: gene sets mined from supplementary tables of open-access papers
Resource: https://rummagene.com/

Labelled up (520):
ABCA2, ACP3, ACY3, ADA, ADAMTS9, ADCY8, ADCYAP1, ADGRE2, ADGRE5, ADGRG5, ADORA3, ADTRP, AIF1L, ALOX5, ALOX5AP, ANGPTL4, ANGPTL8, ANLN, AOAH, APLN, APLNR, AQP1, AQP12A, AQP12B, AQP4,
ARHGAP40, ARSI, ASB5, ASCL2, ASPM, AZGP1, B3GALT2, B3GAT2, BARX2, BCAS1, BCL2A1, BCO1, BDNF, BORCS8-MEF2B, C1QL4, C1QTNF9, C1QTNF9B, C3, CACNG1, CACNG5, CAPN3, CAPSL, CARNS1, CCDC17, CCL18,
CCL3, CCL3L1, CCL3L3, CD22, CD44, CD5L, CD8B, CD8B2, CDH19, CDH26, CDK18, CEACAM21, CENPF, CERCAM, CFC1, CFC1B, CHI3L1, CHN2, CHRFAM7A, CHRM5, CHRNA7, CHST5, CHST6, CHST9, CHURC1-FNTB,
CIITA, CLCA4, CLDN22, CLDN23, CLEC18A, CLEC18B, CLEC18C, CLEC4F, CLEC9A, CLMN, CLVS2, CNDP1, CNTF, COL25A1, COL4A3, COL9A2, CORT, CP, CPA2, CPLX3, CR1, CR1L, CRB2, CRH, CRHBP,
CRYAA, CSF2RB, CSN1S1, CT45A1, CT45A10, CT45A2, CT45A3, CT45A5, CT45A6, CT45A7, CT45A8, CT45A9, CT55, CX3CR1, CYB5R2, CYP1A1, CYP24A1, CYP26A1, CYTL1, DACH1, DAO, DBI, DEPDC1B, DHRS9, DLX4,
DMBT1, DMRTA2, DNAJB13, DPYSL3, DTHD1, DUSP9, DYSF, EFHD1, EGF, EIF3C, EIF3CL, EME1, EN2, ENO4, ENTPD2, ENTREP1, EPHA5, ERBB3, ERBIN, ERC2, ETV1, EVI2A, FA2H, FABP1, FAM107B,
FAM181A, FAM181B, FAP, FAR2, FCGR3A, FCGR3B, FCHO1, FCRLA, FEZF2, FGF1, FIBCD1, FLT3, FNTB, FOXO4, FPR1, FRMPD2, FRMPD2B, FRRS1L, FXYD3, FXYD4, GAB2, GAB4, GABRA5, GABRE, GADD45A,
GALNT15, GALNT6, GALNTL5, GAS2L3, GCNT4, GFAP, GIPR, GJC3, GLDN, GNG8, GNMT, GP9, GPIHBP1, GPR150, GPR160, GPR62, GSTA1, GSTA2, GSTA3, GSTA5, GSTM1, GSTM5, GSTT1, GUCA1A, GUCA1ANB-GUCA1A,
GYPA, GYPB, GYPE, HAMP, HAPLN2, HBE1, HCRTR1, HHATL, HJV, HLA-DMB, HOMER3, HOXD1, HOXD3, HS3ST2, HS3ST4, HSD17B3, HSPA2, HSPB3, HTR7, IGDCC4, IL12RB2, IL1B, IL33R, IP6K3, IQCF1,
IRF8, ITGAM, ITGB2, ITGB3, JAKMIP3, KCNE5, KCNG4, KCNH8, KCNMB4, KCNN3, KCTD4, KEL, KHDC3L, KIF19, KIF1C, KIF4A, KIF4B, KIF5A, KIF5C, KLHL1, KLRC1, KLRC2, KLRC4, KNOP1, KRT17,
LAIR1, LAIR2, LAT2, LCP1, LCTL, LGR5, LHX6, LIPE, LIX1, LPAR4, LPL, LRP2, LRRC1, LRRC55, LSM11, LSMEM2, LTF, MAP4K4, MASP1, MATN2, MBP, MC4R, MCM7, MCM8, MEF2B,
MID1IP1, MMEL1, MT1X, MT2A, MTTP, MYBPH, MYH1, MYH13, MYH4, MYO1G, MYO7B, MYOT, MYRIP, MZB1, NCF1, NCF1B, NCF1C, NEUROD6, NEUROG2, NINJ2, NKX2-1, NKX6-2, NME8, NMU, NPTX2,
NPY, NPY2R, NRAP, NT5C1A, NUP210L, NUSAP1, OR7A10, OR7A17, OTOGL, OTOS, P2RX2, P2RX7, P2RY12, P2RY13, P2RY6, PALM2AKAP2, PCDH11X, PCDH11Y, PCDHA2, PCDHA4, PCDHGB4, PCSK1, PCSK6, PDE6B, PDGFRA,
PEBP4, PEX5L, PFKFB3, PGAM2, PHACTR3, PHGDH, PI15, PIDD1, PIEZO2, PIP4K2A, PIRT, PKD1L2, PKD2L1, PKP4, PLEKHB1, PLIN1, PLP1, PLPP4, PLPPR3, PLXNB3, POLR2J, POLR2J2, POLR2J3, PPEF1, PPP1R1A,
PPP2R3B, PRAM1, PRIMA1, PRLHR, PRLR, PROC, PRPH, PRPH2, PRSS55, PTGER3, PTTG1, PTTG2, PTTG3P, QDPR, RAB3B, RAPGEF4, RASAL3, RASL11B, RASL12, RBBP8NL, RBM14, RBM14-RBM4, RDH16, RFX4, RGS9BP,
RIMS2, RLN1, RLN2, RNASE2, RNASE3, ROM1, RPE65, RTKN, RXFP1, RXFP2, S100A3, S1PR5, SAP25, SCG2, SCN4A, SELL, SEMA3A, SEMA3E, SERHL, SERHL2, SERPINA1, SERPINA5, SERPINI2, SERTM1, SFN,
SFTPA1, SFTPA2, SH2D1B, SH2D6, SH3GL3, SHB, SHC4, SHKBP1, SLC15A5, SLC25A48, SLC26A9, SLC39A2, SLC45A3, SLC4A9, SLC51B, SLC5A11, SLC6A9, SLCO1A2, SMIM5, SMYD1, SNX31, SOSTDC1, SOX10, SOX3, SPATA3,
SPATA31A1, SPATA31A3, SPATA31A5, SPATA31A6, SPATA31A7, SPATA31C1, SPATA31C2, SPATA31E1, SPNS3, SPP1, SPRED3, SRPK3, SRPX, SST, SSUH2, ST18, STUM, SVOP, SYCE1L, SYNPR, TAC1, TBC1D2, TBX6, TBXAS1, TC2N,
TEKT2, TEKT5, TEX29, TF, TGFB3, THEM5, THEMIS, TIMD4, TINAG, TLX2, TMC6, TMC8, TMEM139, TMEM176A, TMEM176B, TMEM233, TMEM235, TMEM278, TMEM63A, TMPRSS5, TMTC4, TNC, TNFRSF13B, TNFSF12, TNFSF12-TNFSF13,
TNR, TOGARAM2, TP53TG5, TRAF3IP3, TREM2, TREX2, TRIM43, TRIM43B, TRIM47, TRIM49, TRIM49B, TRIM49C, TRIM49D1, TRIM49D2, TRIM51, TRIM51G, TRIM64, TRIM64B, TRIM64C, TRIM77, TRPM6, TSPAN8, TTC32, TUBA1B, TUBA3C,
TUBA3D, UNC5CL, UQCRH, UQCRHL, VAV1, VCAN, VSIG4, VSX2, WDFY4, WDR49, WFDC8, WHRN, WNT2B, XKR4, ZAP70, ZBTB12, ZDHHC11, ZDHHC11B, ZGRF1, ZNF366

Study: PMC4149353
